Gene list: HEC6
Species: Homo sapiens
Database: Harmonizome dataset CCLE Cell Line Gene Expression Profiles
Description: cell line derived from endometrium (Cancer Cell Line Encyclopedia)
Set type: cell line
Association: gene-cell line associations by differential expression of gene across cell lines
Measurement: gene expression by microarray

High expression (259):
C22orf23, ULBP1, UBE2D1, GSTM4, MOSPD1, NUP43, MAEL, SAMD15, ULBP3, KPNA5, ALOXE3, ZNF674, TEX15, CCDC116, DHDH, LOC100128993, RYBP, LOC100506557, DNAJB7, SH3BP5L, CRYZ, KRT32, CASQ1, MAGEA11, SLC22A1,
FAM241B, ZNF232, IFT56, NF2, KIF1C, STAG1, PHF10, MED31, TMEM14A, GNAT2, PRELID2, TENT5B, CCNC, LCOR, UHMK1, IGF2BP2-AS1, GLI2, SLC22A13, ZMAT2, EMC6, NEK2, MAP3K14, SLC5A5, MAP2K4, GTPBP8,
GLIS3, MMP19, CDC40, TYW3, NR2F2, REPS1, RANBP6, MEIOC, SAR1A, PSTK, PPP1R14C, TMEM270, ART5, ELOVL3, KLHL36, CAMK2N2, KRT37, FYTTD1, TMEM170A, RNF215, PSMD2, ATG5, KRT35, PTPN21, MALT1,
DNAJC8, LOC100506016, C3orf52, NUP50, TAB2, ITGAX, TAF13, CWC27, TSC22D2, DHX33, MAGEA1, PGBD4, PAX6, METTL16, CILP2, CISD1, VTA1, WRAP53, GLRX5, RPS6KB1, PPP2R2C, WDR53, TMEM185A, LOC100505912, TSPYL1,
ECT2, ICE1, ENC1, NR1I3, SCD5, MAP3K21, ARL15, TRIAP1, KCNQ2, LZIC, PSMD13, DCUN1D1, PAK1IP1, NOCT, DYNLL2, RNF168, LOC401317, IFFO2, SH3GL3, CENATAC, ZNF205, CFAP70, CLDN6, SSMEM1, NEGR1,
SUPV3L1, SNRPD3, ABCD3, MTFR2, GPR137C, MICB, HOXA7, CSH1, IFTAP, MRS2, TRIO, POLR2H, MRFAP1, DDIAS, PKD2L2, CHCHD1, SNHG10, SNX3, LDHAL6B, ANKRD13C, LLPH, TMEM14B, KLHL11, PSMB1, TUBD1,
HBS1L, IBA57, AMZ2P1, PHAF1, ZSWIM7, USP43, ZBTB24, COMMD9, UBB, ZCCHC14, MAGI3, F13B, FAM110B, SH3BP4, ADRA2C, AFG2B, AP3B1, PCDHB8, ASCC3, ALDH8A1, SLC25A17, NUP155, KRTAP2-4, ADAMTS16, RPL10,
LOC100506405, LYG1, IPMK, RNF2, DLG1, CEP43, ZIM3, PTPN4, DBNDD1, FNIP1, CHST5, SMIM13, NKX3-1, PIGH, KCNN1, LBH, LMX1B, AMPD2, GPR20, TPMT, AASS, OTUD4, AXIN2, RRP15, SLC5A7,
CRADD, ZNF778, ISCA2, RAB12, TMEM177, MDN1, TNFRSF9, SENP5, RUBCN, H1-4, UPF3B, SMU1, DNAAF3, B3GALNT2, CTAGE1, TRAPPC3, TTLL5, RAB29, BCAS2, PPP4R2, LMAN2L, MRPL18, LRRC39, SUN1, ADK,
LCAT, TRAF3, TAB3, ILDR2, LRRFIP1, PRICKLE2, STX8, HIRA, SLC5A4, PRPF39, SCN1B, PDZD8, UBE2E2, LTV1, SCN4A, ATP5MJ, MTA2, AGGF1, LIN7C, ZNF79, RABEP1, C1orf52, KLHL12, TSR1, TCP11L1,
RTCB, CENPBD1P, PROCR, TOMM22, HKDC1, TUBBP5, SNRPE, HINT3, STMN1

Low expression (239):
LARP1, XPO7, LOC100652768, SLC25A46, ZNF45, BCKDHA, ZNF84, ASCL2, GCFC2, TASOR, ASTE1, FCER1A, MYCBP2, NELFE, KDM5A, SLU7, CARF, MFSD1, ZFP62, MINDY1, TCN2, RECQL, MANEA, PDIA2, SLC25A6,
SMIM12, LOC283914, CEP41, NUDT19, SNX5, BDH2, ZNF234, CDIN1, ZNF227, ATPAF1, SASH3, CAMKK2, HSPA1L, H6PD, PHF19, C16orf89, NEAT1, CSMD1, ZNF485, WDR35, HTRA4, ZNF10, ARSF, ZNF222, H2BC12,
SETX, FEV, ULK2, RGS2, SLC30A4, ZNF182, BPIFB2, EIF2S3, CXorf65, FLJ37035, MSH6, EDA2R, UVRAG-DT, SHF, SLCO5A1, DCHS2, SCAF1, GDAP1, TNKS2, C6orf89, CST9L, ALPL, KCNA4, KRABD4, DCSTAMP,
SLC48A1, FAAP100, LOC440981, IFT70A, ZNF155, CLEC4G, NUDT12, NRG4, BBS5, SCUBE1, PIRT, CRNKL1, HGFAC, DRD1, CRIP3, SLC6A1, TFF2, ZNF90, NNT, CDC25B, ARL9, PHF2, MBTPS2, C4orf36, ERLEC1,
MGAT1, C1orf56, LOC339666, TMEM216, CST5, L3MBTL3, LRRC75B, LINC00324, PRB1, FAM215A, GPD2, CHPT1, ATP9A, CPLX2, LINC00526, SLN, CTSF, LNP1, ZNF268, H2BC6, EEF1AKMT1, SPMIP4, CTSC, CX3CR1, LOC100507477,
TCHP, CNIH2, SIX3, MORC2-AS1, AVPR1B, ABCD1, TRIM10, TRIM40, CPNE7, MAP3K10, ZFP36L2, SLC35F4, WDTC1, WWC2-AS2, GNMT, ZNF564, ZNF540, ZNF865, SNX20, CYP20A1, ADGRB1, SCGB2A2, MORN1, LOC100506731, CCDC8,
ROR2, MYOM3, HCRTR1, CCDC25, FGF6, RAET1E, GPRASP1, AP2A1, ZNF226, LAMA4, ZNF32, INA, LOC100507065, GYS2, BIVM, ADIPOQ, WDFY2, INTS6, ZNF383, SUMF2, ALG5, FAM186A, TTTY11, TBC1D32, FANCF,
CEBPD, CAPS, SRPRA, SRPRB, TMEM198, FAM234A, ATOH7, SLC1A7, KEL, MID1IP1, P2RY8, HDHD3, POU6F1, C2CD4A, SVEP1, NEK3, CCDC91, RAB3GAP2, BRINP2, FBP2, ZFAT, FZD10, LOXL4, KRT76, H1-8,
GRK1, SLC35E3, BIRC7, POTEKP, MAVS, AKAP17A, WIPI1, FAM187B, CHD8, COXFA4L2, ARMCX5-GPRASP2, ABCB11, SELE, MIR205, EPM2A, GLMP, DUSP1, GLI4, LOC100506374, TMEM101, PTER, TAS1R1, SEC23B, HTR1D, EXOC7,
SMAP1, MMUT, BAG2, ZBED1, TYW2, FIGNL1, MBL2, LOC728485, SLC1A4, TVP23C, GNAO1-AS1, ANXA9, HAGLR, NMB
